Organism: Homo sapiens
Source: Enrichr library Enrichr Users Contributed Lists 2020
Set type: gene lists contributed by users
Resource: https://maayanlab.cloud/Enrichr

Genes (104):
ACTG1, ANPEP, AREG, ARPC5, ASPH, C5AR1, CD300E, CD63, CD68, CEBPD, CST3, CTSB, CTSL, CTSV, CXCL1, CXCL16, CXCL2, CXCL3, DSE, EEF1A1, EEF1A1P5, EEF1B2, EIF3L, EREG, FCER1G,
FCGR3A, FCGR3B, FOS, FTH1, FTL, G0S2, GPR183, GPX4, GSTO1, IER3, IGKC, IL1B, IL7R, INSIG1, ITGAX, JUNB, KLRB1, LDHB, LGALS3, LIMS1, LMNA, LST1, LTB, MAL, MARCKSL1,
METRNL, NAMPT, NOSIP, NPC2, PHLDA1, PLAC8, PLAUR, PLIN2, POU2F2, PPIF, PSAP, RPL10A, RPL11, RPL13, RPL18, RPL29, RPL3, RPL32, RPL5, RPL7, RPL8, RPS13, RPS14, RPS16, RPS23,
RPS3, RPS3A, RPS4X, RPS5, RPS6, RPS8, S100A11, SAT1, SEMA6B, SLC11A1, SLC16A3, SLC2A14, SLC2A3, SLC43A2, SMDT1, SOCS3, SOD2, SPI1, TGFBI, THBS1, TIMP1, TNFAIP8, TNFRSF1B, TPT1, TPT1P8,
TXK, TYROBP, VIM, ZFP36L1

Gene list: All Down Regulated Genes In Patients With Immunopathological Pocess VS Samples Without Immunopathological Pocess Including Healthy Controls
